Organism: Homo sapiens
Source: Probes & Drugs

Targets (5):
- CA14 (carbonic anhydrase 14): biochemical pActivity 7.03
- CA9 (carbonic anhydrase 9): biochemical pActivity 8.31
- CA12 (carbonic anhydrase 12): biochemical pActivity 8.0
- CA2 (carbonic anhydrase 2): biochemical pActivity 7.07
- CA1 (carbonic anhydrase 1): biochemical pActivity 5.1

Compound: PD182189
